Organism: Homo sapiens
Source: ChEA3 tissue library, heart
Content: genes co-expressed with the factor in samples of this tissue

Co-expressed genes (300):
ADARB2, ACTN3, CACNG6, CACNB1, NEURL1, CASTOR3P, PRKCQ, PYGM, TMEM52, BIN1, SIX4, SLC8A3, RYR1, SIX1, ATP2B2, FHL3, LBX1, TNNC2, STAC3, SMTNL1, PPP1R27, CLCN1, ARPP21, ALX4, ITIH6,
ATP2A1, MYBPC2, CACNG1, CACNA1S, TNNI2, MYL11, MYL1, MYH1, AMPD1, PPDPFL, MYH2, MYF6, IGFN1, TMOD4, AGBL1, MYBPC1, NEB, MYLK2, PRKAG3, NOS1, KNOP1P4, LRRC30, DDIT4L, PFKFB1, SCN4A,
ARX, MYOZ1, ART1, UCP3, CIMIP2B, SH2D1B, LRRC3B, PADI2, DUSP29, CALML6, SLC36A2, KCNA7, RP11-390M11.1, CHRNA10, BOLL, USP6, TP63, KLHL40, RP11-259P15.4, ADCY2, C14orf39, MEGF10, SALL4P7, MYH3, MYOZ3,
CA3, SLAMF6P1, UNC13C, AF121897.4, RP5-966M1.6, TBX15, MYH8, CHRND, FBP2, KRT18P62, FGF6, CNKSR1, RP11-46I8.4, TNNT3, STAG3, PHKA1P1, ANKRD23, ANKRD39, PLCD4, CCR9, JPH1, PA2G4P3, MYH15, DENND2C, CHAD,
PAX7, IL17D, AGMAT, RPL21P122, HNRNPA1P66, TNNT1, TMEM233, ASB5, RP11-345K20.2, CNNM3, ATP1B4, RP11-730A19.5, MSTN, HSPA8P6, RBM22P1, SLN, MFSD1P1, KIAA0408, YIPF7, CAPN3, PGAM1P10, GREM2, MN1, CDH20, FAM181A,
GBX1, VGLL2, RP11-18B3.3, CHRNB1, RP11-259G18.2, BEST3, SNRPGP4, CASQ1, CASTOR2, ACHE, PFKFB3, MYOT, SMTNL2, MAP2K6, TRIM72, KRT42P, CACNA1D, KCNQ5, CXCR6, AC017028.1, CDHR4, ITGB6, COL13A1, RHOBTB1, SH2B2,
ARHGEF4, PCDHAC1, AC096664.2, RPL18AP3, MYF5, HNRNPA1P70, PSAPL1, MAPK12, CPS1, RP11-1042B17.2, CFAP100, SLIT1, RYR3, C1QTNF4, DOK4, DACT1, RP11-5N19.3, SERBP1P6, FGF16, WFIKKN1, BMP2, ELOCP33, RP11-497H16.5, WDR86, KERA,
WNT2, ZIC4, CLTCL1, PRPH2, CCDC60, RPL13AP5, AC004019.10, ALK, DIRAS2, CCNL2P1, MYOG, RP5-1087E8.2, EPHB3, IRX1, RIMS3, RP11-1023L17.2, CTRC, ATP1A4, AQP4, SPATA31G1, ADGRG7, AC096949.1, KRTAP9-6, GRIA4, SC5D,
RPS2P46, VCAM1, TRPC3, RTN2, ANKRD16, SLC38A4, FBN2, ASB16, PCDHA6, HAP1, IRX2-DT, ZNF423, MSANTD1, SYTL1, STRC, TSPYL6, ID4, ATXN7L2, NKX2-6, XKRX, HDAC4, KLHL14, MYOD1, PHKA1, TGFB2,
FAM201B, OTOGL, AHCYL2, IRX2, RP1-161N10.1, LRRN4, KIAA0319, ABCA7, DYRK1B, KLHL33, DEPTOR, USH1G, GNAL, SYCP1, AC069542.1, RXRG, SMAD6, VWDE, ZSCAN1, TLE6, TAFA4, ANKRD63, BAMBI, MAMSTR, PKNOX2,
ICAM4, SLC26A11, RTN4RL1, HCN1, MCRIP2P1, ARTN, STKLD1, FBXO10, TBX2, SORCS1, ESPNP, DMRT2, SNX32, OSBPL7, MAGEF1, SLC7A5P2, TSPAN15, TMEM38A, NKPD1, RP11-544M22.13, C20orf144, SDAD1P4, IL25, PLPPR3, RNF157,
MSX2, PDE4C, GATA5, CTD-2540L5.9, MYLK4, LYZL4, APOL5, PCDHB8, SETBP1, ABLIM2, RPS6P20, KCNT1, PTK6, CNTN5, SLC34A3, AC073551.1, MEF2C, OLAH, ZNF837, CECR2, KLHL41, ADGRB2, CERS1, STX16-NPEPL1, EGFEM1P

Transcription factor: PAX3 (paired box 3)
